Set: amino acid transport (GO:0006865)
Species: Saccharomyces cerevisiae
Database: YeastEnrichr library GO Biological Process 2018
Set type: genes annotated to a Gene Ontology biological process

Genes (31):
- AVT6 (aspartate/glutamate transporter)
- AQR1 (Aqr1p)
- BAP3 (amino acid transporter BAP3)
- BAP2 (branched-chain amino acid permease BAP2)
- AGP1 (amino acid transporter AGP1)
- MUP1 (Mup1p)
- AVT1 (Avt1p)
- AGP3 (amino acid permease AGP3)
- VBA1 (Vba1p)
- LYP1 (lysine permease)
- AVT3 (Avt3p)
- CAN1 (arginine permease CAN1)
- TAT2 (aromatic amino acid transmembrane transporter TAT2)
- PUT4 (proline permease PUT4)
- AVT7 (Avt7p)
- UGA4 (Uga4p)
- VBA4 (Vba4p)
- TAT1 (amino acid transporter TAT1)
- GNP1 (glutamine permease GNP1)
- VBA2 (Vba2p)
- DIP5 (dicarboxylic amino acid permease)
- GAP1 (amino acid permease GAP1)
- AVT2 (Avt2p)
- AUA1 (Aua1p)
- SHR3 (Shr3p)
- AVT4 (Avt4p)
- VBA3 (basic amino acid transporter)
- AVT5 (amino acid transporter)
- MUP3 (Mup3p)
- BTN2 (Btn2p)
- ALP1 (arginine permease ALP1)
